Relations of Homo sapiens KLF13 in MSigDB transcription factor motif sets, through Pathway Commons

KLF13 has its expression controlled by ATF2; ATF3; ATF4; ATF6; CREB1; E2F1; EGR1; EGR2; EGR3; ELF1; ELF2; ETS1; GTF3A; LEF1; MAX; MYC; MYOD1; NF1; NHLH1; PAX4; PTF1A; REPIN1; SP1; TCF12; TCF3.
KLF13 has its expression controlled by TFAP2A; TFAP2C; TFAP4; ZBTB14; ZBTB18; ZIC1.